# quinone reductase (NADPH) activity

Organism: Sus scrofa
Source: Gene Ontology annotations
Aspect: molecular function
Evidence codes: IBA biological aspect of ancestor; IEA electronic annotation; ISS sequence or structural similarity

Catalysis of the reaction: 2 a quinone + NADPH + H+ = 2 a 1,4-benzosemiquinone + NADP+.

Genes annotated directly (5):
- ADH4 (alcohol dehydrogenase 4 (class II), pi polypeptide): enables, IEA
- VAT1 (vesicle amine transport 1): enables, IEA
- CRYZ (crystallin zeta): enables, IEA; ISS; IBA
- TP53I3 (tumor protein p53 inducible protein 3): enables, IBA; IEA
- VAT1L (vesicle amine transport 1 like): enables, IEA

Identifier: GO:0003960
Synonyms: NADPH:quinone reductase activity
Parent terms: is a NADPH dehydrogenase activity; is a oxidoreductase activity, acting on NAD(P)H, quinone or similar compound as acceptor
